Pathway: Remifentanil Action Pathway
Species: Rattus norvegicus
Database: PathWhiz, Enrichment Map gene sets
Identifier: PW000422
Note: members projected from human orthologs

Genes (27):
Adra1a Atp1a1 Atp1a2 Atp1a3 Atp1a4 Atp1b1 Atp1b2 Atp1b3 Cacna1a Cacna2d2 Cacnb1 Chrna4 Chrnb2 Drd1 Fxyd2 Grin1 Grin2a Htr1a Kcnd2 Oprm1 Pcsk2 Pomc Scn10a Scn1b Slc6a2
Slc6a3 Slc6a4
